microRNA set: regulation of vascular endothelial growth factor production (GO:0010574)
Species: Homo sapiens
Database: miEAA, GO Annotations indirect mature

microRNAs (31):
- hsa-miR-136-5p
- hsa-miR-365a-3p
- hsa-miR-1-3p
- hsa-miR-6514-3p
- hsa-miR-451a
- hsa-miR-4539
- hsa-let-7c-5p
- hsa-miR-26a-5p
- hsa-miR-532-5p
- hsa-miR-124-3p
- hsa-miR-203a-3p
- hsa-miR-107
- hsa-miR-6811-3p
- hsa-miR-142-3p
- hsa-miR-125a-3p
- hsa-miR-146b-5p
- hsa-miR-223-3p
- hsa-let-7f-5p
- hsa-miR-4680-5p
- hsa-miR-106a-5p
- hsa-miR-149-5p
- hsa-miR-146a-5p
- hsa-miR-4633-5p
- hsa-miR-214-5p
- hsa-let-7a-5p
- hsa-miR-335-5p
- hsa-miR-155-5p
- hsa-miR-618
- hsa-miR-98-5p
- hsa-miR-744-3p
- hsa-miR-9-5p
